GO term: phosphate ion transport
Species: Macaca mulatta
Database: Gene Ontology annotations
Description: The directed movement of phosphate ions into, out of or within a cell, or between cells, by means of some agent such as a transporter or pore.
Identifier: GO:0006817
Parent terms: is a inorganic anion transport
Child terms with annotated genes: phosphate ion transmembrane transport (13); sodium-dependent phosphate transport (6)
Aspect: biological process
Evidence codes: IEA electronic annotation

Genes annotated directly: involved in, IEA (6):
SLC17A7, SLC20A1, SLC20A2, SLC34A1, SLC34A2, SLC34A3

Further genes annotated to more specific terms (11):
- ANKH (ANKH inorganic pyrophosphate transport regulator)
- SLC25A10 (solute carrier family 25 member 10)
- LOC114669760
- VDR (vitamin D receptor)
- XPR1 (xenotropic and polytropic retrovirus receptor 1)
- SLC37A4 (solute carrier family 37 member 4)
- SLC37A1 (solute carrier family 37 member 1)
- SLC17A4 (solute carrier family 17 member 4)
- SLC37A2 (solute carrier family 37 member 2)
- SLC17A1 (solute carrier family 17 member 1)
- SLC25A3 (solute carrier family 25 member 3)
